Curated Gene Ontology annotations of one organism
Evidence codes: EXP inferred from experiment; IMP mutant phenotype; IPI physical interaction; ISS sequence or structural similarity

5'-3' RNA polymerase activity (molecular function, GO:0034062)
- P26660 (Genome polyprotein): enables, EXP PMID:21209117

ATP hydrolysis activity (molecular function, GO:0016887)
- P26660: enables, ISS

protein binding (molecular function, GO:0005515)
- P26660: enables, IPI with UniProtKB:P27958-PRO_0000037566 PMID:20881089

ribonucleoside triphosphate phosphatase activity (molecular function, GO:0017111)
- P26660: enables, ISS

host cell cytoplasm (cellular component, GO:0030430)
- P26660: located in, ISS

host cell endoplasmic reticulum membrane (cellular component, GO:0044167)
- P26660: located in, ISS

host cell lipid droplet (cellular component, GO:0044186)
- P26660: located in, ISS

host cell mitochondrial membrane (cellular component, GO:0044191)
- P26660: located in, ISS

host cell mitochondrion (cellular component, GO:0033650)
- P26660: located in, ISS

host cell nucleus (cellular component, GO:0042025)
- P26660: located in, ISS

host cell plasma membrane (cellular component, GO:0020002)
- P26660: located in, ISS

viral process (biological process, GO:0016032)
- P26660: involved in, IMP PMID:17634240

Organism: Hepatitis C virus isolate HC-J6
